# Lung V2 (HLCA)-ann Finest level-Alveolar Mφ CCL3+

Organism: Homo sapiens
Source: Enrichr library Azimuth 2023
Set type: marker genes of a cell type
Resource: https://azimuth.hubmapconsortium.org/

Genes (9):
- AIF1 (allograft inflammatory factor 1)
- C5AR1 (complement C5a receptor 1)
- CCL18 (C-C motif chemokine ligand 18)
- HLA-DMA (major histocompatibility complex, class II, DM alpha)
- HLA-DQA1 (major histocompatibility complex, class II, DQ alpha 1)
- LST1 (leukocyte specific transcript 1)
- MRC1 (mannose receptor C-type 1)
- PELATON (plaque enriched lncRNA in atherosclerotic and inflammatory bowel macrophage regulation)
- UPP1 (uridine phosphorylase 1)
